Relations of Homo sapiens LINC02910 in curated interaction databases, through Pathway Commons

LINC02910 interacts with BUD13 (BioGRID) [PMID 33961781]; C12orf43 (BioGRID) [PMID 33961781]; CACTIN (BioGRID) [PMID 33961781]; CAVIN1 (BioGRID) [PMID 33961781]; CDC5L (BioGRID) [PMID 33961781]; CDK11B (BioGRID) [PMID 33961781]; CDK12 (BioGRID) [PMID 33961781]; CENPU (BioGRID) [PMID 33961781]; CLASP2 (BioGRID) [PMID 33961781]; CWC25 (BioGRID) [PMID 33961781]; DCAF13 (BioGRID) [PMID 33961781]; DDX46 (BioGRID) [PMID 33961781]; DDX52 (BioGRID) [PMID 33961781]; DHX16 (BioGRID) [PMID 33961781]; DIDO1 (BioGRID) [PMID 33961781]; DNTTIP2 (BioGRID) [PMID 33961781]; DYNC2I1 (BioGRID) [PMID 33961781]; ELOA (BioGRID) [PMID 33961781]; ESF1 (BioGRID) [PMID 33961781]; ESR1 (IntAct) [PMID 25604459]; FAM133B (BioGRID) [PMID 33961781]; FOCAD (BioGRID) [PMID 33961781]; GCFC2 (BioGRID) [PMID 33961781]; GIGYF2 (BioGRID) [PMID 33961781]; GTF2F2 (BioGRID) [PMID 33961781].
LINC02910 interacts with HABP4 (BioGRID) [PMID 33961781]; HNRNPL (BioGRID) [PMID 28611215]; HNRNPU (BioGRID) [PMID 33961781]; INTS6 (BioGRID) [PMID 33961781]; KIF13B (BioGRID) [PMID 33961781]; KIF1C (BioGRID) [PMID 33961781]; KNOP1 (BioGRID) [PMID 33961781]; LENG1 (BioGRID) [PMID 33961781]; LSG1 (BioGRID) [PMID 33961781]; MAP3K20 (BioGRID) [PMID 33961781]; MAP7 (BioGRID) [PMID 33961781]; MAP9 (BioGRID) [PMID 33961781]; MPHOSPH10 (BioGRID) [PMID 33961781]; MTDH (BioGRID) [PMID 33961781]; NCBP3 (BioGRID) [PMID 33961781]; NCOA5 (BioGRID) [PMID 33961781]; NOB1 (BioGRID) [PMID 33961781]; NOL10 (BioGRID) [PMID 33961781]; NSRP1 (BioGRID) [PMID 33961781]; NUMB (BioGRID) [PMID 33961781]; OTUD4 (BioGRID) [PMID 33961781]; PINX1 (BioGRID) [PMID 33961781]; PPHLN1 (BioGRID) [PMID 33961781]; PPIG (BioGRID) [PMID 33961781]; PRPF38A (BioGRID) [PMID 33961781].
LINC02910 interacts with PRPF38B (BioGRID) [PMID 33961781]; PRRC2A (BioGRID) [PMID 33961781]; PRRC2B (BioGRID) [PMID 33961781]; RABL6 (BioGRID) [PMID 33961781]; RBM14 (BioGRID) [PMID 33961781]; RBM15B (BioGRID) [PMID 33961781]; RBM23 (BioGRID) [PMID 33961781]; RBM26 (BioGRID) [PMID 33961781]; RBM27 (BioGRID) [PMID 33961781]; RBMXL1 (BioGRID) [PMID 33961781]; RP9 (BioGRID) [PMID 33961781]; RRP1 (BioGRID) [PMID 33961781]; RRP36 (BioGRID) [PMID 33961781]; RRP7A (BioGRID) [PMID 33961781]; RSRC1 (BioGRID) [PMID 33961781]; RSRC2 (BioGRID) [PMID 33961781]; RTF1 (BioGRID) [PMID 33961781]; SAFB (BioGRID) [PMID 33961781]; SAFB2 (BioGRID) [PMID 33961781]; SCAF11 (BioGRID) [PMID 33961781]; SFSWAP (BioGRID) [PMID 33961781]; SLTM (BioGRID) [PMID 33961781]; SLX9 (BioGRID) [PMID 33961781]; SMG6 (BioGRID) [PMID 33961781]; SNIP1 (BioGRID) [PMID 33961781].
LINC02910 interacts with SNRNP27 (BioGRID) [PMID 33961781]; SPATS2 (BioGRID) [PMID 33961781]; SREK1 (BioGRID) [PMID 33961781]; SUPV3L1 (BioGRID) [PMID 33961781]; TERF1 (BioGRID) [PMID 33961781]; TFIP11 (BioGRID) [PMID 33961781]; TJP2 (BioGRID) [PMID 33961781]; TOP3B (BioGRID) [PMID 33961781]; U2SURP (BioGRID) [PMID 33961781]; USP36 (BioGRID) [PMID 33961781]; UTP11 (BioGRID) [PMID 33961781]; UTP18 (BioGRID) [PMID 33961781]; VIRMA (BioGRID) [PMID 33961781]; WBP11 (BioGRID) [PMID 33961781]; WDR46 (BioGRID) [PMID 33961781]; YTHDC1 (BioGRID) [PMID 33961781]; ZC3H13 (BioGRID) [PMID 33961781]; ZC3H4 (BioGRID) [PMID 33961781]; ZFC3H1 (BioGRID) [PMID 33961781]; ZGPAT (BioGRID) [PMID 33961781].